Organism: Homo sapiens
Source: ChEA3 tissue library, breast
Content: genes co-expressed with the factor in samples of this tissue

Co-expressed genes (300):
DDX39BP2 AC073150.6 CDK20 LLNLF-136C3.1 AKR1B1P6 RP11-385M4.3 RP11-48O20.5 RFPL3 AC090505.5 RP11-544H14.1 MED15P6 PRAMEF26 RP4-593A12.1 AC007136.1 NEK4P2 MRPS33P3 RP11-478B9.3 GAMTP2 FEM1AP4 RP11-615I2.3 DKKL1 NUTM1 MTND2P20 TAAR5 FAM220BP
OR6C4 TMEM97P2 PRDX3P3 CCDC149 KRT18P4 AC069154.4 KCNK16 EXOSC3P2 IGHV2OR16-5 CEACAMP5 RP11-575G13.3 OR52A1 AKR1D1P1 ABC9-43961700F1.1 OLIG3 KRTAP9-3 ZP3 OR5B3 MIPEPP1 HNRNPA1P40 RP11-158L12.2 RP11-434C1.5 CA15P1 RP11-88L20.1 CCL17
AC073091.2 RP11-118D22.3 RP11-359P18.5 RP11-224O19.5 IL31RA HNRNPA1P69 MTCYBP10 CTD-2343P13.1 SOST AC009014.3 GSTA5 MED15P7 TECTB GGTLC5P ZNF214 MYCLP2 KRTAP9-2 AC004987.10 RP11-21G20.4 GPHA2 FEM1AP2 JADE2 RP11-278L15.4 TMEM273 FLYWCH1P1
MAGEB5 KRTAP10-10 ANKRD63 CDIPTOSP RP11-98L5.5 RP11-638O6.1 RP4-614C10.1 AF121897.4 RP11-758H6.1 AC007908.1 MTHFD2P4 ELOCP32 RP11-278L15.3 CTC-327F10.1 GGTLC4P INKA2 ANKS6 RP11-98P2.1 AKR1B10P1 RPS12P15 IGHV3OR16-16 LINC02694 ARL5AP2 REXO1L3P RP11-427E4.1
QRSL1P2 RP5-1059H15.1 CCNB1IP1P1 AL133247.3 ATOH1 OTOG P2RX6 TEX56P OR52B2 UNC93B6 ELOCP30 RP4-663N10.3 HOXB1 RFPL3S DNAJB3P IGKV2OR2-1 RP4-810F7.1 CTD-2315A10.2 TP53TG3GP STRCP1 MTND4P21 RABL2B CCDC187 RP11-366M4.18 TBC1D22A
MTND4P25 RP4-753D5.3 AC005077.5 HYAL6P GGT3P RP11-740D6.3 OR5AK3P RP11-365D9.1 RPL7P25 GLI1 GGT8P RCC2P7 SPATA31C2 RP11-295B17.6 RP11-12A20.4 RP11-265D19.7 CTD-2008P7.7 MORN5 PRAMEF11 RAB9BP1 PRPH OR51R1P RAET1M RBFOX3 RP11-138A23.1
RP11-228G3.1 FEM1AP1 C9orf85 OR1P1 CCNT2P1 MTND6P10 PLEKHD1 GOLGA2P1 DCAF13P3 TRBV6-4 CTD-2336O2.2 VAX2 PIP5K1P2 BPIFA4P BCL2L13 MTND5P23 OR4R3P CCDC140 AL360294.1 NUP210P1 GRAMD4P1 RP11-986E7.2 ACCS HMGB4 PHB1P2
RP11-813B8.2 RP11-428F18.2 RP11-249C24.12 CICP13 KRTAP9-8 MROH3P CFC1B KRTAP12-3 RNF138P2 GPR61 OR8B12 ARGFXP1 GUCY2GP CDC20P1 OR10AF1P NME1P1 OR51I1 RCC2P5 RP11-191L9.5 LILRP1 RP3-474G15.1 RP4-609E1.2 C19orf84 YRDCP2 ZNF526
PHKBP1 GAS2L2 RNF113B SATL1 ESCO1 ZNF16 RPL5P16 GPR3 APOO RP11-144A16.5 OR10J6P RP6-186E3.1 SPATA22 STRC RP3-455E7.1 CES4A PHB1P14 RILP GS1-259H13.13 BNIP3P2 CFL1P7 RP11-272M24.2 SIGLEC11 RP3-486D24.1 RP11-344L13.1
CEND1 RP11-505K9.3 C1orf94 RP11-507J18.1 CCL24 KLF14 HCN4 GTF3AP6 AF003529.2 RP11-834C11.12 AC074117.13 OR7E4P IGHVIII-67-4 EIF2AP4 RP11-841C19.4 AC009541.1 PPIAP7 RP11-1036F1.1 SPDYE19P TUBB8P5 AC213203.1 FAM25C UBE3AP2 OR10N1P RP11-96K14.1
FSD1 GOLGA8S CSTP2 BCLAF1P1 GPN2 OR51E1 GGTLC3 KLF18 RP11-534I8.1 CCT6P2 IGHV1OR15-2 MTHFD1P1 ROBO3 RP11-12A20.13 LRRC66 OR5AL1 ANKRD33 AL928654.7 RP11-468N14.10 ACER1 SPATA45 C2CD4D PRAMEF17 PTGER1 AC008746.5
RP11-265D19.6 RP11-60C6.6 KRT18P3 SEBOX VN1R96P FAM187A OR52S1P FAR2 OR52E2 ST3GAL1P1 KRT18P24 TMPRSS11A ZNF790 ZNF346 CLYBL SNX18P23 TPTE2 ZNF705G OR5AR1 OR10J5 ZNF587P1 HAUS8 NPC1L1 POU5F1P7 STKLD1

Transcription factor: ZNF474 (zinc finger protein 474)
